Organism: Homo sapiens
Source: ChEA3 tissue library, osteoblast
Content: genes co-expressed with the factor in samples of this tissue

Co-expressed genes (300):
PRR30 OR7G3 OR6K6 UNC93A NR1H4 RP5-1121H13.1 AC018717.2 GOLGA6L6 NEU2 RP11-321E2.2 DEFB132 LL0XNC01-16G2.1 CTD-2557P19.4 RP11-223J15.2 RP11-407N17.2 ZNF831 CT476828.21 CT476828.5 ZNF652P1 SLC6A19 RP11-368M16.10 GABRP LOXHD1 MYH6 AC009299.4
SGSM1 ROCK1P1 AC079355.1 MUC3A MUC16 CPLX2 AC156455.2 RP11-432M8.2 RP11-432M8.5 PCSK5 IGSF9 GOLGA6L2 USP17L11 OR7E41P OR8B2 RP11-560A7.1 RP11-822E23.5 CNN2P3 KRTAP12-1 CH17-53B9.4 CD3D IL9RP2 KRTAP10-1 OR51G1 OR7E25P
VN2R3P OTOP3 SRRM4 EPHA10 MC2R CTB-88F18.2 ABC7-481722F1.1 AC004006.2 AC005626.3 AC007568.1 AC010518.3 AC011233.2 AC011515.2 AC012497.2 AC068831.12 AC079776.6 AC092646.1 AC103563.7 AC104843.4 AC105443.2 AC113618.2 AC114755.2 AC134915.1 AC144838.3 ACTR3BP3
ADAM6 AF003529.2 AF146191.8 AFM AL591704.9 AP000350.7 AP000351.4 AP000563.2 AP000641.1 AP000648.6 APOBEC1 ATP5MC1P1 ACNATP BMI1P1 BNIP3P31 BTF3P15 C1QBPP1 C1QL1P1 CABP2 CATSPER4 CEACAM4 CEACAMP3 CH17-223I5.1 CHEK2P3 CMB9-14B22.1
CNOT7P2 CT45A2 CT45A8 CTA-150C2.20 CTB-31C7.3 CTBP2P1 CTC-360J11.6 CTC-447K7.1 CTC-457E21.7 CTC-499B15.1 CTD-2014N11.2 CTD-2017D15.1 CTD-2151A2.3 CTD-2267G17.2 CTD-2343P13.1 CTD-2355J17.2 CTHRC1P1 CUL4AP1 CYCSP44 DEFA4 DEFB121 DUX4L8 EIF5P2 ELK2AP ELL2P2
ELL2P3 FABP3P2 FAM166AP7 FCF1P6 FGFR3P5 FOXR2 FTH1P14 FXYD6P2 GAPDHP26 GEMIN8P2 GP9 MAS1LP2 GS1-164F24.1 GS1-388B5.6 GS1-466O4.2 GS1-594A7.5 GU182353.1 GZMOP HBBP1 HIGD1AP10 HIGD1AP15 HINT2P1 H2BC1 H2BC2P HMGB1P15
HMGB1P32 HMGB3P19 HMGN2P21 HNRNPMP2 HOMER2P2 HSPA8P17 HSPE1P24 IFNL2 IGHEP1 IGHV1-24 IGHV3-13 IGHV3-20 IGHV3-33-2 IGHV3-36 IGHV3-53 IGHV3-71 IGHV4-4 IGHV4-61 IGHV7-27 IGHVII-1-1 IGHVII-33-1 IGHVII-44-2 IGHVII-60-1 IGHVIII-2-1 IGHVIII-25-1
IGHVIII-67-3 IGKV1D-16 IGKV1D-32 IGKV1OR2-118 IGKV2-18 IGKV2-19 IGKV2-30 IGKV2-38 IGKV2OR2-2 IGKV2OR2-7 IGKV2OR2-7D IGKV2OR2-8 IGKV3-31 IGKV3D-25 IGKV5-2 IGKV6D-41 IGLV1-40 IGLV2-11 IGLV3-13 IGLV3-30 IGLV3-31 IGLV7-35 IGLV7-43 KB-288A10.17 KLK12
KRT128P KRT8P30 KRT8P37 KRTAP10-13P KRTAP24-1 KRTAP3-4P KRTAP5-14P KRTAP6-3 KRTAP9-2 KSR1P1 LIPT1P1 LL22NC03-48A11.14 LRIT1 LY6G6F LYZL4 MAGEB16 MARK2P13 MBD3L1 MED15P3 MTCO1P17 MTCO2P29 MTND2P23 NEFMP1 NIP7P1 NIPA2P2
NPBWR2 NUP58P1 OBP2B OR10AK1P OR10G2 OR10H4 OR11K2P OR13C8 OR13K1P OR1D5 OR1S1 OR2B4P OR2G1P OR2H1 OR2H5P OR2L8 OR3A4P OR4A46P OR4C1P OR4K16P OR51A9P OR51F3P OR52J1P OR5AN1 OR5G4P
OR5M14P OR5T2 OR6C3 OR6C6 OR6C68 OR6M3P OR6P1 OR7G2 OR8H1 OR9G2P OR9G3P OR9I1 OR9K1P OR9R1P PABPC1P12 PCNAP4 PGBD4P6 PGLYRP3 PHOX2B PIGCP2 PLA2G12AP2 POLR2LP1 PSMB7P1 PTCD2P1 RAB28P2
RAET1M RD3L RNASE12 RP1-106C24.1 RP1-127L4.10 RP1-13D10.5 RP1-215K18.4 RP1-232L24.5 RP1-253B10.2 RP1-276J11.3 RP1-85D24.2 RP11-101E19.8 RP11-1082I11.2 RP11-1109M24.15 RP11-1118M6.2 RP11-118M12.2 RP11-124D2.1 RP11-1267H10.3 RP11-12D5.2 RP11-1325J9.1 RP11-137P24.5 RP11-142C4.5 RP11-143N13.3 RP11-146P2.1 RP11-159H10.4

Transcription factor: GSX1 (GS homeobox 1)
